Module: TBA (M176)
Species: Homo sapiens
Database: Blood transcription modules (Li and others, 2014)

Genes (10):
- IGFBP3 (insulin like growth factor binding protein 3)
- C7 (complement C7)
- CXCL12 (C-X-C motif chemokine ligand 12)
- SNAI2 (snail family transcriptional repressor 2)
- ALDH1A3 (aldehyde dehydrogenase 1 family member A3)
- IGF1 (insulin like growth factor 1)
- GJA1 (gap junction protein alpha 1)
- FRZB (frizzled related protein)
- AQP1 (aquaporin 1 (Colton blood group))
- DNASE1L3 (deoxyribonuclease 1L3)
